Megakaryocytes, Heart
Homo sapiens, ScType database

Tissue: Heart

Expressed markers (15):
TUBB1, PF4, GP9, LY6G6F, TPSB2, BEND2, AC137932.6, HBD, PPBP, ITGA2B, GP1BA, RP11-179A10.1, CLEC1B, MEGT1, PTCRA
